Organism: Sus scrofa
Source: Gene Ontology annotations
Aspect: biological process
Evidence codes: IBA biological aspect of ancestor; IEA electronic annotation; ISS sequence or structural similarity

Genes annotated directly (2):
- CAV2 (caveolin 2): involved in, IEA; ISS PMID:12743374
- VAMP8: involved in, IBA; IEA

Genes annotated directly: involved in, IBA (13):
A0A8W4FLU3, GOSR1, GOSR2, STX12, STX16, STX17, STX1A, STX4, STX5, STX7, SYT4, VAMP2, VAMP3

Genes annotated directly: involved in, IEA (4):
STX11 STX6 EEA1 VAMP7

Further genes annotated to more specific terms (45):
ANKFY1 ATP13A2 BET1 CLN3 CLTRN EPG5 LOC100519098 MYH9 NKD2 PIKFYVE PIP4K2A PIP4K2B PLEKHM1 PRRT2 RAB14 RAB20 RAB32 RAB34 RAB39A RAB7B RAB8A RUBCNL RUFY4 SNAP23 SNAP25
SNAP29 SNCA SOX30 STX2 STXBP1 STXBP2 TGFBRAP1 TLK1 TMEM175 USO1 VAMP4 VPS16 VPS18 VPS41 VPS4A VPS8 VTI1A VTI1B YIPF7 YKT6

GO term: vesicle fusion
Fusion of the membrane of a transport vesicle with its target membrane.
Identifier: GO:0006906
Parent terms: is a vesicle organization; is a organelle membrane fusion; part of vesicle-mediated transport
Child terms with annotated genes: endosomal vesicle fusion (7); SNARE complex assembly (10); Golgi vesicle fusion to target membrane (2); vesicle fusion with Golgi apparatus (6); multivesicular body-lysosome fusion (1); autophagosome-lysosome fusion (12); autophagosome-endosome fusion (1); phagosome-lysosome fusion (8); vesicle fusion to plasma membrane (8); proacrosomal vesicle fusion (1); secretory granule-lysosome fusion (1)
